# APROFENE

Organism: Homo sapiens
Source: Probes & Drugs

Targets (7):
- CHRM1 (cholinergic receptor muscarinic 1): biochemical pActivity 7.46
- CHRM4 (cholinergic receptor muscarinic 4): biochemical pActivity 8.13; cellular pActivity 6.2
- BCHE (butyrylcholinesterase): biochemical pActivity 5.17
- AMY2: biochemical pActivity 7.34
- CHRM3 (cholinergic receptor muscarinic 3): biochemical pActivity 8.11; cellular pActivity 5.11
- CHRM2 (cholinergic receptor muscarinic 2): biochemical pActivity 8.26; cellular pActivity 6.97
- CHRM5 (cholinergic receptor muscarinic 5): biochemical pActivity 7.46
